Organism: Mus musculus
Source: Gene Ontology annotations
Aspect: cellular component
Evidence codes: IDA direct assay; IEA electronic annotation; IMP mutant phenotype; IPI physical interaction; ISO sequence orthology; ISS sequence or structural similarity

Genes annotated directly (11):
- Kcnab1: part of, ISS; ISO; IEA
- Kcnab2: part of, ISS; ISO
- Kcnk4: part of, ISS; ISO
- Kcnk1: part of, ISS; IEA; ISO
- Akap9 (A kinase anchor protein 9): part of, ISO PMID:19218243
- Kcnq1: part of, IDA PMID:19218243
- Ccdc51 (coiled-coil domain containing 51): part of, IDA PMID:31435016
- Kcna6: part of, ISS; ISO
- Pde4d (phosphodiesterase 4D, cAMP specific): part of, IMP PMID:19218243; IPI with UniProtKB:Q99996 PMID:19218243
- Kcna5: part of, ISS; ISO; IEA
- Kcna2: part of, ISO; IEA

Genes annotated directly: part of, ISO (4):
Kcnh1, Kcna1, Kcnd2, Kcnip1

Further genes annotated to more specific terms (82):
- Abcb8 (ATP-binding cassette, sub-family B member 8)
- Abcc8 (ATP-binding cassette, sub-family C member 8)
- Abcc9 (ATP-binding cassette, sub-family C member 9)
- Amigo1 (adhesion molecule with Ig like domain 1)
- Calm1 (calmodulin 1)
- Calm2 (calmodulin 2)
- Calm3 (calmodulin 3)
- Cntnap2 (contactin associated protein-like 2)
- Cttn (cortactin)
- Dlg2 (discs large MAGUK scaffold protein 2)
- Dlg4 (discs large MAGUK scaffold protein 4)
- Dpp10 (dipeptidylpeptidase 10)
- Dpp6 (dipeptidylpeptidase 6)
- Gria4 (glutamate receptor, ionotropic, AMPA4 (alpha 4))
- Grik1 (glutamate receptor, ionotropic, kainate 1)
- Grik2 (glutamate receptor, ionotropic, kainate 2 (beta 2))
- Grik3 (glutamate receptor, ionotropic, kainate 3)
- Grik4 (glutamate receptor, ionotropic, kainate 4)
- Grik5 (glutamate receptor, ionotropic, kainate 5 (gamma 2))
- Hcn1
- Hcn2 (hyperpolarization-activated, cyclic nucleotide-gated K+ 2)
- Hcn3 (hyperpolarization-activated, cyclic nucleotide-gated K+ 3)
- Hcn4 (hyperpolarization-activated, cyclic nucleotide-gated K+ 4)
- Kcna10
- Kcna3
- Kcna4
- Kcna7
- Kcnab3
- Kcnb1
- Kcnb2
- Kcnc1
- Kcnc2
- Kcnc3
- Kcnc4
- Kcnd1
- Kcnd3
- Kcne1
- Kcne2
- Kcne3
- Kcne4
- Kcne5
- Kcnf1
- Kcng1
- Kcng2
- Kcng3
- Kcng4
- Kcnh2
- Kcnh5
- Kcnip2 (Kv channel-interacting protein 2)
- Kcnip3
- Kcnip4
- Kcnj11
- Kcnj2
- Kcnj3
- Kcnj5
- Kcnj6
- Kcnj8
- Kcnj9
- Kcnk2
- Kcnma1
- Kcnmb1
- Kcnmb2
- Kcnmb3
- Kcnmb4
- Kcnq2
- Kcnq3
- Kcnq4
- Kcnq5
- Kcns1
- Kcns2
- Kcns3
- Kcnv1
- Kcnv2
- Lrrc26 (leucine rich repeat containing 26)
- Lrrc38 (leucine rich repeat containing 38)
- Lrrc52 (leucine rich repeat containing 52)
- Lrrc55 (leucine rich repeat containing 55)
- Slc5a3 (solute carrier family 5 (inositol transporters), member 3)
- Snap25 (synaptosomal-associated protein 25)
- Stx1a (syntaxin 1A (brain))
- Sumo1 (small ubiquitin-like modifier 1)
- Vamp2 (vesicle-associated membrane protein 2)

GO term: potassium channel complex
An ion channel complex through which potassium ions pass.
Identifier: GO:0034705
Parent terms: is a cation channel complex
Child terms with annotated genes: voltage-gated potassium channel complex (83); inward rectifying potassium channel (4); kainate selective glutamate receptor complex (6); mitochondrial ATP-gated potassium channel complex (2)
